Gene list: PMC7500861 F5
Species: Homo sapiens
Database: Enrichr library PFOCR Pathways 2023
Study: PMC7500861
Set type: genes read from a pathway figure of a published paper
Resource: https://pfocr.wikipathways.org/

Genes (57):
- ACACA (acetyl-CoA carboxylase alpha)
- ACADL (acyl-CoA dehydrogenase long chain)
- ACSS1 (acyl-CoA synthetase short chain family member 1)
- ADSL (adenylosuccinate lyase)
- AGPAT5 (1-acylglycerol-3-phosphate O-acyltransferase 5)
- ALAD (aminolevulinate dehydratase)
- ALAS1 (5'-aminolevulinate synthase 1)
- ALDH9A1 (aldehyde dehydrogenase 9 family member A1)
- ALDOA (aldolase, fructose-bisphosphate A)
- CAD (carbamoyl-phosphate synthetase 2, aspartate transcarbamylase, and dihydroorotase)
- CDIPT (CDP-diacylglycerol--inositol 3-phosphatidyltransferase)
- CMAS (cytidine monophosphate N-acetylneuraminic acid synthetase)
- DARS2 (aspartyl-tRNA synthetase 2, mitochondrial)
- DLD (dihydrolipoamide dehydrogenase)
- ENO3 (enolase 3)
- EPRS1 (glutamyl-prolyl-tRNA synthetase 1)
- FASN (fatty acid synthase)
- GART (phosphoribosylglycinamide formyltransferase, phosphoribosylglycinamide synthetase, phosphoribosylaminoimidazole synthetase)
- GBA1 (glucosylceramidase beta 1)
- GGT1 (gamma-glutamyltransferase 1)
- GLO1 (glyoxalase I)
- GLYCTK (glycerate kinase)
- GOT2 (glutamic-oxaloacetic transaminase 2)
- GPCPD1 (glycerophosphocholine phosphodiesterase 1)
- GPD2 (glycerol-3-phosphate dehydrogenase 2)
- HAT1 (histone acetyltransferase 1)
- HEXA (hexosaminidase subunit alpha)
- HGSNAT (heparan-alpha-glucosaminide N-acetyltransferase)
- HK2 (hexokinase 2)
- IDH3A (isocitrate dehydrogenase (NAD(+)) 3 catalytic subunit alpha)
- LPCAT4 (lysophosphatidylcholine acyltransferase 4)
- ME2 (malic enzyme 2)
- NANS (N-acetylneuraminate synthase)
- OGA (O-GlcNAcase)
- PAICS (phosphoribosylaminoimidazole carboxylase and phosphoribosylaminoimidazolesuccinocarboxamide synthase)
- PFKP (phosphofructokinase, platelet)
- PGAM1 (phosphoglycerate mutase 1)
- PGK1 (phosphoglycerate kinase 1)
- PHGDH (phosphoglycerate dehydrogenase)
- PIGA (phosphatidylinositol glycan anchor biosynthesis class A)
- PIK3CD (phosphatidylinositol-4,5-bisphosphate 3-kinase catalytic subunit delta)
- PKM (pyruvate kinase M1/2)
- PLAAT3 (phospholipase A and acyltransferase 3)
- PLCG1 (phospholipase C gamma 1)
- PLD3 (phospholipase D family member 3)
- PLOD2 (procollagen-lysine,2-oxoglutarate 5-dioxygenase 2)
- PNPLA7 (patatin like domain 7, lysophospholipase)
- PPAT (phosphoribosyl pyrophosphate amidotransferase)
- PPT1 (palmitoyl-protein thioesterase 1)
- PRPS1 (phosphoribosyl pyrophosphate synthetase 1)
- PSAT1 (phosphoserine aminotransferase 1)
- SAT1 (spermidine/spermine N1-acetyltransferase 1)
- SDHB (succinate dehydrogenase complex iron sulfur subunit B)
- ST3GAL6 (ST3 beta-galactoside alpha-2,3-sialyltransferase 6)
- UAP1 (UDP-N-acetylglucosamine pyrophosphorylase 1)
- UCK2 (uridine-cytidine kinase 2)
- UMPS (uridine monophosphate synthetase)
